microRNA set: RP11-323F24.1
Species: Homo sapiens
Database: miEAA, NPInter mature

microRNAs (1):
hsa-miR-106a-3p
